Organism: Drosophila melanogaster
Source: Alliance of Genome Resources curated wild-type expression

Genes expressed here (2):
- Desi (Desiccate): (larval stage, in situ reporter)
- Dll (Distal-less): (embryonic stage 11, immunohistochemistry) PMID:26472170; (embryonic stage 17, immunohistochemistry) PMID:26472170; 14 more

Structure: ventral organ
External compound sense organ of the antenno-maxillary complex of the larval head, located among the cirri. It contains three 'knob-like' sensilla, one bi-dendritic and two mono-dendritic. Neurons of the ventral organ connect with the larval maxillary nerve and terminate in area 2 of the subesophageal ganglion.
Identifier: FBbt:00002707
Synonyms: ventrales Organ; VO; vo
Parent terms: is a larval maxillary segment sense organ; is a external compound sense organ; part of larval antenno-maxillary sensory complex
